non-syndromic X-linked intellectual disability 99
Homo sapiens, Rat Genome Database disease ontology annotations

A non-syndromic X-linked intellectual disability characterized by developmental delay, hypotonia, and variable behavioral abnormalities that has material basis in hemizygous mutation in the USP9X gene on chromosome Xp11.4.

Identifier: DOID:0112026
Synonyms: MRX99; XLID99; X-linked intellectual developmental disorder 99; X-linked intellectual disability 99; X-linked mental retardation 99
Parent terms: is a non-syndromic X-linked intellectual disability; is a X-linked recessive disease
Evidence codes: IAGP association of genotype and phenotype

Genes annotated directly (1):
- USP9X (ubiquitin specific peptidase 9 X-linked): IAGP from ClinVar; IAGP from OMIM; IAGP from ClinVar PMID:25741868; 1 more
